Organism: Mus musculus
Source: Mouse Genome Informatics, Mammalian Phenotype annotations of single-gene genotypes

Genes whose perturbation gives this phenotype (8):
- Dapk1 (death associated protein kinase 1): Dapk1<tm1Yuk>/Dapk1<tm1Yuk> PMID:15010850; Dapk1<tm1Akc>/Dapk1<tm1Akc> PMID:18806755
- Nox4 (NADPH oxidase 4): Nox4<tm1Syb>/Nox4<tm1Syb> PMID:33086058
- Parp1 (poly (ADP-ribose) polymerase family, member 1): Parp1<tm1Zqw>/Parp1<tm1Zqw> PMID:15494543
- Sh3yl1 (Sh3 domain YSC-like 1): Sh3yl1<tm1Syb>/Sh3yl1<tm1Syb> PMID:33086058
- Smad3 (SMAD family member 3): Smad3<tm1Cxd>/Smad3<tm1Cxd> PMID:15253712
- Sostdc1 (sclerostin domain containing 1): Sostdc1<tm1Myan>/Sostdc1<tm1Myan> PMID:16341262
- Thbs1 (thrombospondin 1): Thbs1<tm1Hyn>/Thbs1<tm1Hyn> PMID:16294224
- Wdr83 (WD repeat domain containing 83): Wdr83<tm1Guwo>/Wdr83<+> PMID:19726548

Phenotype: decreased renal tubule apoptosis
decrease in the number of renal tubule cells undergoing programmed cell death
Identifier: MP:0011372
Parent terms: is a decreased kidney apoptosis
